Organism: Homo sapiens
Source: ChIP-Atlas target genes
Method: ChIP-seq peaks within 1 kb of the transcription start site, averaged over public experiments; at most 1,000 genes are listed

Genes ranked by mean peak score (1000):
HNRNPA2B1, CBX3, SLC39A10, DDX17, PSMD9, HPD, EPC2, SLC25A25, NAIF1, WDTC1, GPR137, ZNF595, WASF2, ALDH18A1, SEPTIN7, NUDT3, STRBP, EIF4G2, REXO1, SLC39A3, PPP5D1P, CALM3, GABARAP, BAD, FKBP8,
ZNF236, NDUFAB1, GLRX2, RPGRIP1L, FTO, CCDC88C, KLRK1, LPIN3, RSF1, AAMDC, SLC8B1, DAGLA, OPLAH, SPATC1L, GSK3B, WBP2, SRPK1, IL7R, SRSF1, SMPD4, MZT2B, WDR74, CDCA7, PDE4D, DDX42,
CCDC47, MAN1B1, USP49, PRCC, TRIB1, TBL3, SCNM1, LYSMD1, IFRD2, GTF2H4, UCKL1, SALL4, SERPINI1, PDCD10, XPO7, TAF6, CNPY4, AURKAIP1, BOD1, PAFAH2, UBQLN4, RPL32, P4HB, CPA4, MSMO1,
SOX6, C11orf58, MTRNR2L2, RIMKLB, IFI30, FANCA, CHRNA9, CLPX, RNF187, PDE4A, ZNF341, ZNF436, MARCOL, CALCOCO1, SRI, ARID4A, ARID1B, CD55, PTP4A1, TIMP1, TCEA2, MOB1B, ZSCAN31, NPAS4, OTULINL,
ENG, SACK1A, NNMT, SLC45A4, SRGAP2, RUMY1, TBL1X, MDM2, RUMY3, CLPB, AHCTF1, WDPCP, MDH1, RSL24D1, SEC24C, TRUB2, COQ4, RBBP5, NUP214, TTC39C, STRIP1, SRGAP2B, RUMY4, FAM133B, ZNF444,
ERAP1, RAC2, MRI1, CHMP4B, MFSD12, NEK6, TICAM1, CRTC2, UHMK1, ST3GAL2, SSBP1, LAMTOR2, PMS1, ORMDL1, RHOBTB2, UFD1, CDC45, PANK4, C1orf226, TMEM59, POLR2J3, PEMT, VPS26A, PAXBP1, C10orf90,
ZFP69B, INTS9, HMBOX1, SP2, MRPL24, TSNAXIP1, RANBP10, TBX6, FABP6, DDX23, SRGAP2C, RUMY2, FEM1A, GSN, ABCF1, DIO2, CAPRIN2, NUF2, MPND, ZBTB4, POLR2A, DICER1, ZSWIM3, ACOT8, UNK,
PPP1R12C, C1orf159, FBXW11, GSPT1, GLYATL2, YJU2, RIOK2, SUPV3L1, TMEM9, IFTAP, ID1, HIKESHI, DGAT1, GABPB2, PPM1B, RPS7, PHB1, NR4A1, HES1, NUDCD1, PHLDB2, RBL1, AVPI1, AP2S1, SIK1B,
SIK1, KAT6A, CALR3, C19orf44, SIRT4, PTCD3, POLR1A, SYBU, BUB3, VTN, MTRNR2L8, VCPIP1, C8orf44-SGK3, VIT, WDR44, TTC33, UTS2B, FHL1, RAB29, PDCD6, BTRC, SKIC2, NELFE, MMACHC, CCDC163,
PRRG2, NOSIP, SEL1L, TIMM21, FBXO15, BRD3, LSM10, ZNF546, SLC39A13, DOLPP1, GPRC5A, C4BPB, LARS1, CEP128, ZCCHC24, TMEM115, INVS, ERP44, STAU1, GBA1, ADAMTSL1, TMEM259, PCBP2, STAT3, INTS1,
NEDD4, SYNGR4, CASP4, S100A2, TSLIG1, TES, RBBP4, CNPY2, NR2F6, ZNF335, DRAP1, C11orf68, PLEKHA1, FLAD1, FBXO48, APLF, KLF4, SEMA3B, TAGLN2, SMG5, GREB1, RALBP1, TOR1AIP1, MAST3, IL12RB1,
ZBTB20, KATNB1, SEPSECS, GALK2, COPS2, MAP3K1, KLHL20, TYK2, LY6K, TUT1, ZNF286A, FLNB, CFAP36, PHF12, NAGLU, H4C3, ABCA7, TMTC3, CEP290, TYW2, WDR70, CDIPT, NDUFAF1, MYPN, ACADL,
MARCHF2, FAM222A, NME1-NME2, NME1, SKIL, PHF5A, ACO2, PEAK1, HMG20A, GINS3, SPMIP8, RIC8B, CD59, CCDC146, SMARCAL1, WASF1, SF3A3, LTA4H, CDC40, STX16, RPL37, CEP43, TRAPPC3L, PI3, C21orf58,
SURF6, ST6GAL1, MITF, JOSD2, ZXDB, AP1G1, AHCYL2, TEAD1, PRR5L, PRAME, ISG20, TM4SF4, VPS50, UBAC1, HEPACAM2, FSTL1, TTC13, RPS6KB2, PPP1R12B, POLDIP3, MTF2, MBNL1, ANXA2, NUDT13, RPL38,
TRAK2, STRADB, NOP16, NCAPD2, MRPL51, HIGD2A, GFM1, WNK1, BABAM1, H4C12, CMTM3, GFUS, ECE1, ILF2, SCAF1, PALMD, HR, GABARAPL1, ZGPAT, RTEL1, ARFRP1, RPS15, MEF2C, ING3, CTU1,
VAV3, OSTC, TEPSIN, NDUFAF8, FBXL19, STAT6, SLX1B, SLX1A, BOLA2B, BOLA2, TEX12, MIIP, TOR1A, NDUFS3, KBTBD4, TFRC, RIN3, MRPS23, UBIAD1, PCSK9, TSC1, NFU1, GFI1B, BANP, SLC33A1,
TNFAIP1, IFT20, DYNC2I2, ALG8, VPS29, RAD9B, CDC42BPG, NELFB, FZD1, ZFYVE1, SNRPC, SLC35B4, USP35, DYNLT2B, MAF1, KCTD21, SLPI, PHF19, CCNL1, SCRIB, RFC5, INTS5, CRKL, TMEM69, GPBP1L1,
HSP90AB1, HIBADH, FAM156B, FAM156A, TUT4, RAB30, EVI5L, DAB2, UBE2V1, NUP155, ASB6, VRK1, NR1H2, INO80B, ZNF655, MEN1, KRT17, ICE1, ATG101, NFKBIA, SUFU, PPRC1, NCBP3, ACTR1A, PPIP5K2,
GIN1, AP5B1, ZDHHC4, CMIP, CCDC124, NXT2, IPO4, ZMPSTE24, CPNE7, SLAMF6, ORMDL3, METTL21C, GLI4, TSSC4, KBTBD6, BNIP3L, TRAPPC3, SSBP2, LRRC37A3, SNRPE, DHX8, RPP40, DNM2, COX7C, CCAR2,
BEGAIN, ANKH, TRAF7, SLC35E2A, ITPR1, RUSC2, H4C15, H4C14, CASP9, SYT12, DSTYK, CAPN15, BIRC5, NHERF2, ESYT2, COX16, TUBE1, TTC28, PABPC4L, FAM229B, UBB, TARBP2, AVEN, PI16, NCOA3,
PKN1, FRA10AC1, B4GALT7, ELOC, EIF3F, B3GAT3, NTAN1, BRD7, KRT8, CXADR, BASP1, CDK12, TSC2, NTHL1, DLX4, CLPTM1L, TXNIP, SNX17, RPL22, EIF2B4, EIF1AD, CCDC90B, BANF1, DAGLB, CSRNP2,
MLST8, SEPTIN9, NR1H3, ACP2, YIPF2, TIMM29, LSM2, GNAL, ZFYVE19, TMEM156, NOP14, NFE2L2, GRK4, DNAJC17, MAPK8IP3, ZC3H3, POLR3E, CCT5, ATPSCKMT, ZNF79, SYP, SH3TC2, PHF23, LRFN4, HTRA2,
EPGN, PDE7A, DERL1, GPT2, PLSCR2, ZFYVE28, TSKU, CFAP99, ARFGEF2, WDR87, SIPA1L3, POLG, ANKRD33B, ATXN7L2, PPARD, CFAP20, CACTIN, RPL35A, DRC9, SEMA5B, PEF1, FBXW5, C8G, SRD5A1, MGRN1,
ASB9, OGT, FEZ2, DUSP1, ALG10B, SNAP47, JMJD4, INTS4, ANKRD1, THEM4, PHF13, MICOS13, HSD11B1L, EIF5A2, EIF2D, NT5C2, ARHGAP39, NDRG1, ATF3, ZNF774, TPRA1, RPIA, GTF2IRD1, WFIKKN1, TXNRD1,
TMEM245, SART1, PUS10, PEX13, NDUFA2, KPNA7, IK, DHDDS, CDYL, TARDBP, NR6A1, NPRL2, NMT1, MRPL40, HIRA, DCAKD, CYB561D2, AIRIM, BOLA1, ZER1, SNAPC3, NOC4L, DNM1L, DDX51, ATL3,
ACP6, TOP3B, ZSWIM1, STK25, DYNLT3, SKP2, PPP6R1, NDUFS7, LMBRD2, TOR2A, SLC35E1, PARK7, NEXN, KCTD5, DUS1L, PRR14, NCBP2AS2, NCBP2, BRIX1, PTGER4, PTCD1, KCTD1, CPSF4, STS, RPRM,
PA2G4, LZTR1, GPKOW, FDXR, DPY19L4, ARMH3, SLC49A4, HSPBAP1, TTI2, FAAP24, CEP89, BRD3OS, RAB14, PPP4R3A, LCNL1, FLOT1, EEIG2, ALG14, ZNF830, VIPAS39, MAP2K3, CCT6B, AHSA1, RPS8, NMNAT1,
LZIC, CFAP54, ABCF2, TRMT2A, RANBP1, PEX12, MAN2A2, USP48, EPHB2, ARL14, SDCCAG8, PDE8A, CNEP1R1, CEP170, RETREG1, PTPRM, GET4, BMF, UBR2, TFB2M, PPP4R3B, OTULIN, CNST, ZFPL1, TADA3,
RHOT2, CDCA5, ARPC4-TTLL3, ARPC4, ZNF225, TRAPPC9, SF3B6, RPS13, MKRN2, HLCS, FAM228B, CLEC16A, BICD2, CENPF, ZNF497, TMEM101, SCAND1, DRG2, LIN37, KDM5C, HIRIP3, CSTF1, CIZ1, AURKA, RBM8A,
TRIM29, ST3GAL4, ORAI3, NUP107, NFX1, PNKD, LAS1L, HEG1, EIF4A2, AAMP, RFX1, PPP2R5B, C5orf34, TMEM267, QTRT2, MRPL3, EIF2S2, CCDC191, ZBTB45, TOM1L2, METTL18, KBTBD7, DRC3, FIRRM, TPD52,
PRKCI, GFOD1, CCP110, RAD52, DNAAF3, TMEM184A, TMEM170A, SLX9, DESI2, CALM1, SPRYD4, SPDYE14, SPDYE10, PSMD3, SH3GL1, KRT16, THYN1, SLC4A2, KRT80, KDM1A, CDK5, ACAD8, ABCG1, POR, KLHL12,
ITGB3BP, EFCAB7, LSMEM1, CPSF1, RBM28, P2RX6, HRH1, DGAT2, TAF5, PRSS36, NBPF1, FAM168A, DPP9, AK2, CHERP, CSN3, VPS25, R3HCC1, PDXDC1, CNIH4, ZNF408, EDF1, DHX33, ARHGAP1, RPL27,
FAM149B1, ECD, ADPRS, ZBTB35, THEM6, TFEB, YWHAE, TRIAP1, RTN3, PDE1A, KNL1, HEXIM2, GTF2H2C_2, GTF2H2C, ZNF554, RNF168, RNF166, NOXA1, LEPROTL1, FOXP2, DUSP16, CTU2, COX8A, SLC16A5, SERPINB8,
PSMF1, DCP1A, BDKRB1, BAG6, WRAP53, TP53, FCSK, CSNK1E, CCDC77, RNF19A, PTGS2, PRPSAP1, PMEPA1, PGM2L1, NUP153, MTOR, CASC3, SUN1, PTPRH, USP3, TMEM43, NEK4, NAA38, LRCH4, FBXO24,
CYB5D1, CHCHD4, BCL6, ZMAT2, PITPNM1, FIS1, C12orf57, DYNLT4, HARBI1, GATA2, BTBD19, BOLA2-SMG1P6, ATG13, EIF3B, CWC25, ANKRD13C, INTS15, YY1AP1, MED16, MARS1, IFRD1, DAP3, ARHGAP9, SS18L1, RARS1,
PSMA7, DENR, RBM48, PEX1, ALG10, VMA12, POLDIP2, C15orf61, BAX, TSPAN10, NPLOC4, CIAO2A, ATP5F1B, RALGAPB, PRSS23, PRRC2B, CLCN4, SLFN5, RHPN1, DHRS12, C19orf53, ZSCAN22, ZFAND3, UCHL5, RO60,
KIF3B, BRPF1, AKIRIN2, UFC1, IFT56, LEMD2, KMT2A, RIMOC1, BSDC1, TARS1, TERF2, SRSF7, RUVBL1, PPIB, LUC7L2, FMC1-LUC7L2, FMC1, EIF3G, TRIP4, SMAD3, RPS26, RANBP2, PXMP2, POLE, PAXIP1,
LYPD1, CSTF3, CDK5RAP1, ABHD16A, ZNF354A, USP9X, SUDS3, PRPF6, PALB2, NDUFV1, MRPL1, DCTN5, SGTA, RPL18A, RBSN, MTBP, MRTO4, MRPL13, FAM185A, EMC1, ZNF511, UTP3, ULK4, TUBGCP2, SUPT7L,
SLC4A1AP, FUS, ATR, VDAC2, UQCRQ, PSMD4, NXF1, MAOA, KMT2B, KLHDC10, GDF9, EPS8L3, ARNT, TRIP13, SULT1A4, SULT1A3, S100A16, CHMP7, BRD9, TOR4A, TMEM160, PKM, PES1, NUP188, NIP7,
NDUFC2-KCTD14, NDUFC2, MCRIP1, FOSL1, DOLK, DAP, COG8, BMERB1, AP2M1, SMARCD1, S100P, RPS20, REXO4, MTMR12, CSTF2, ATP5PO, TAF10, PPEF1, HM13, GTF2H3, EIF2B1, ATP5MC2, TMEM102, RMDN3, GALM

Factor: PYGO2 (pygopus family PHD finger 2)
